Organism: Danio rerio
Source: Gene Ontology annotations
Aspect: biological process
Evidence codes: IBA biological aspect of ancestor; IEA electronic annotation; IGI genetic interaction; IMP mutant phenotype

Genes annotated directly (10):
- en2a (engrailed homeobox 2a): acts upstream of or within, IGI with en2b, fgf8a PMID:12917294 | involved in, IEA
- en2b (engrailed homeobox 2b): acts upstream of or within, IGI with en2a, fgf8a PMID:12917294 | involved in, IEA
- fgf3 (fibroblast growth factor 3): acts upstream of or within, IMP PMID:15228953; IGI with ZFIN:ZDB-GENO-050209-17 PMID:15262889; IMP PMID:15262889
- fgf8a (fibroblast growth factor 8a): acts upstream of or within, IGI with en2a, en2b PMID:12917294; IGI with pax2a PMID:12917294; IMP PMID:12917294
- hey1 (hes related family bHLH transcription factor with YRPW motif 1): acts upstream of or within, IMP PMID:27027936
- hoxb5a (homeobox B5a): acts upstream of or within, IMP PMID:11440248 | involved in, IEA
- hoxb5b (homeobox B5b): acts upstream of or within, IMP PMID:11440248 | involved in, IEA
- ppdpfa (pancreatic progenitor cell differentiation and proliferation factor a): acts upstream of or within, IMP PMID:19067490
- rax (retina and anterior neural fold homeobox): acts upstream of or within, IMP PMID:16300752
- shha (sonic hedgehog signaling molecule a): acts upstream of or within, IMP PMID:15229178 | involved in, IBA

Genes annotated directly: involved in, IBA (18):
tbx15, mgaa, tbx20, apc2, tbx2a, tbx2b, tbx6, shhb, tbx16l, tbx3b, tbxta, tbx3a, tbx1, tbx22, apc, tbx21, ihhb, tbx5a

Genes annotated directly: involved in, IEA (4):
sall3b hoxa5a sall1b hoxc5a

Further genes annotated to more specific terms (42):
- bmpr1ab (bone morphogenetic protein receptor type 1Ab)
- cnbpa (CCHC-type zinc finger, nucleic acid binding protein a)
- dcc (DCC netrin 1 receptor)
- disp1 (dispatched RND transporter family member 1)
- dlx3b (distal-less homeobox 3b)
- dlx4b (distal-less homeobox 4b)
- drd4a (dopamine receptor D4a)
- eomesa (eomesodermin homolog a)
- evx1 (even-skipped homeobox 1)
- fgf19 (fibroblast growth factor 19)
- foxh1 (forkhead box H1)
- foxi3a (forkhead box I3a)
- foxi3b (forkhead box I3b)
- gan (gigaxonin)
- gli1 (GLI family zinc finger 1)
- isl1a (ISL LIM homeobox 1a)
- isl2a (ISL LIM homeobox 2a)
- isl2b (ISL LIM homeobox 2b)
- kat6a (lysine acetyltransferase 6A)
- lhx3 (LIM homeobox 3)
- lhx4 (LIM homeobox 4)
- lhx9 (LIM homeobox 9)
- mib1 (MIB E3 ubiquitin protein ligase 1)
- mnx2b (motor neuron and pancreas homeobox 2b)
- nkx2.2a (NK2 homeobox 2a)
- prdm12b (PR domain containing 12b)
- scube2 (signal peptide, CUB domain, EGF-like 2)
- smad2 (SMAD family member 2)
- smad4a (SMAD family member 4a)
- smo (smoothened, frizzled class receptor)
- tcf7 (transcription factor 7)
- tcf7l1a (transcription factor 7 like 1a)
- tcf7l1b (transcription factor 7 like 1b)
- tcf7l2 (transcription factor 7 like 2)
- tfap2a (transcription factor AP-2 alpha)
- tfec (transcription factor EC)
- tmem88a (transmembrane protein 88 a)
- tmem88b (transmembrane protein 88 b)
- vsx1 (visual system homeobox 1 homolog, chx10-like)
- wnt8a (wingless-type MMTV integration site family, member 8a)
- zc4h2 (zinc finger, C4H2 domain containing)
- znf488 (zinc finger protein 488)

GO term: cell fate specification
The cellular developmental process involved in cell fate commitment in which the cell is designated to follow a developmental path, unless they receive extrinsic cues that direct an alternative fate.
Identifier: GO:0001708
Parent terms: is a cellular developmental process; part of cell fate commitment
Child terms with annotated genes: endodermal cell fate specification (6); mesodermal cell fate specification (4); epidermal cell fate specification (2); glial cell fate specification (1); muscle cell fate specification (4); neuron fate specification (24); stem cell fate specification (5); cell fate specification involved in pattern specification (6); endothelial cell fate specification (4); cardiac cell fate specification (1)
